# mmu-miR-669k-3p

Organism: Mus musculus
Source: Enrichr library miRTarBase 2017
Set type: experimentally supported targets of a microRNA
Resource: http://mirtarbase.mbc.nctu.edu.tw/

Genes (30):
- Ell2 (elongation factor for RNA polymerase II 2)
- Hspa1a (heat shock protein family A (Hsp70) member 1A)
- Lclat1 (lysocardiolipin acyltransferase 1)
- P4ha3 (procollagen-proline, 2-oxoglutarate 4-dioxygenase (proline 4-hydroxylase), alpha polypeptide III)
- Wnt7a (WNT family member 7A)
- Csnk1e (casein kinase 1, epsilon)
- Xk (X-linked Kx blood group antigen, Kell and VPS13A binding protein)
- Dnm3 (dynamin 3)
- Iws1 (IWS1, SUPT6 interacting protein)
- Slc25a16 (solute carrier family 25 (mitochondrial carrier, Graves disease autoantigen), member 16)
- Ccdc169 (coiled-coil domain containing 169)
- Fndc1 (fibronectin type III domain containing 1)
- Rsbn1 (rosbin, round spermatid basic protein 1)
- Ccdc127 (coiled-coil domain containing 127)
- Cysltr1 (cysteinyl leukotriene receptor 1)
- Tbc1d24 (TBC1 domain family, member 24)
- Ccdc82 (coiled-coil domain containing 82)
- Abca6 (ATP-binding cassette, sub-family A member 6)
- Cdk12 (cyclin dependent kinase 12)
- N4bp2l2 (NEDD4 binding protein 2-like 2)
- Slamf1 (signaling lymphocytic activation molecule family member 1)
- Golga7b (golgin A7B)
- Srgap3 (SLIT-ROBO Rho GTPase activating protein 3)
- Tnrc6b (trinucleotide repeat containing 6b)
- Zfp74 (zinc finger protein 74)
- Ubtf (upstream binding transcription factor, RNA polymerase I)
- Nhsl2 (NHS like 2)
- Rnf6 (ring finger protein (C3H2C3 type) 6)
- Ikzf2 (IKAROS family zinc finger 2)
- Zfp46 (zinc finger protein 46)
